Organism: Homo sapiens
Source: GenCC gene-disease validity submissions

Genes (1):
- APOA4 (apolipoprotein A4): strong (autosomal dominant, PanelApp Australia) PMID:38096951

Disease: hereditary amyloidosis
Identifier: MONDO:0018634
